Organism: Homo sapiens
Source: miEAA, miRPathDB GO Molecular function mature

microRNAs (10):
hsa-miR-6861-3p, hsa-miR-208b-3p, hsa-miR-93-3p, hsa-miR-499a-5p, hsa-miR-6753-5p, hsa-miR-155-5p, hsa-miR-191-5p, hsa-miR-193b-3p, hsa-miR-203a-3p, hsa-miR-659-5p

microRNA set: Rho GTPase binding
